# H3K27ac_H1 (part 2 of 2)

Organism: Homo sapiens
Source: Harmonizome dataset Roadmap Epigenomics Histone Modification Site Profiles
Set type: histone modification site profile
Association: gene-histone modification site profile associations by modification of histone near gene in cell or tissue
Measurement: histone DNA-binding by ChIP-seq

Genes, continued:
MTF1, MTFR1, MTFR1L, MTG1, MTHFS, MTIF3, MTMR1, MTMR10, MTMR2, MTMR6, MTOR, MTR, MTRES1, MTREX, MTRF1, MTRF1L, MTRR, MTURN, MTX2, MUC1, MUL1, MUM1, MVB12A, MVB12B, MVD,
MVK, MXD3, MXRA8, MYB, MYBL1, MYCN, MYDGF, MYEF2, MYH10, MYH14, MYH2, MYH7B, MYL12B, MYLK, MYO10, MYO1D, MYO1E, MYO5A, MYO5C, MYO6, MYO9A, MYO9B, MYPOP, MZT1, MZT2A,
N4BP2, N4BP2L2, NAA20, NAA30, NAA35, NAA38, NAA40, NAA60, NAB1, NAF1, NAGA, NAIF1, NAMPT, NANOG, NANP, NANS, NAP1L2, NAP1L3, NAPA, NAPEPLD, NAPRT, NAT10, NAT9, NAXE, NBEA,
NBEAL1, NBPF1, NBPF3, NBR1, NBR2, NCAPD3, NCAPG, NCKIPSD, NCLN, NCOA3, NCOA4, NCOA5, NCOA7, NCR1, NCS1, NCSTN, NDC1, NDE1, NDEL1, NDFIP1, NDFIP2, NDRG2, NDST2, NDUFA1, NDUFA10,
NDUFA11, NDUFA12, NDUFA2, NDUFA3, NDUFA5, NDUFA7, NDUFAF1, NDUFAF4, NDUFAF5, NDUFAF8, NDUFB10, NDUFB11, NDUFB2, NDUFB5, NDUFB7, NDUFB9, NDUFS3, NDUFS7, NDUFS8, NDUFV3, NECAB1, NECAP2, NEDD4, NEDD4L, NEDD8,
NEDD8-MDP1, NEIL2, NEIL3, NEK1, NEK2, NEK9, NELFA, NELFB, NEMF, NEMP1, NEMP2, NEO1, NETO2, NEU3, NEURL1B, NEXN, NF2, NFAT5, NFATC2IP, NFKB1, NFKBIZ, NFRKB, NFS1, NFU1, NFYA,
NGFR, NGLY1, NHLRC2, NHSL2, NICN1, NID1, NID2, NIF3L1, NIFK, NIN, NINL, NIPA2, NIPSNAP1, NIPSNAP2, NIPSNAP3A, NIT1, NKAIN3, NKAIN4, NKAPD1, NKRF, NKX3-1, NMB, NMD3, NME1, NME1-NME2,
NME6, NME7, NMI, NMNAT1, NMRK1, NMRK2, NMT2, NNAT, NNT, NOAZFP, NOC4L, NOL10, NOL3, NOL4L, NOL6, NOL7, NOL8, NOL9, NOLC1, NOM1, NOMO2, NOP10, NOP16, NOP58, NOP9,
NOVA1, NOVA2, NPAS3, NPAT, NPC2, NPHP3, NPHP3-ACAD11, NPHP3-AS1, NPM3, NPTXR, NPY1R, NQO1, NR1D1, NR1H3, NR2C1, NR2F6, NR6A1, NRAS, NRBP1, NRCAM, NRDC, NRDE2, NRF1, NRIP1, NRN1L,
NRP1, NSA2, NSD2, NSL1, NSMCE2, NSMCE3, NSMCE4A, NSUN2, NSUN3, NT5C3A, NT5C3B, NT5DC1, NT5DC3, NT5M, NTAN1, NTHL1, NTMT1, NTN3, NTS, NUB1, NUBP1, NUBP2, NUCB1, NUCB2, NUCLEOLIN,
NUDC, NUDCD1, NUDCD2, NUDCD3, NUDT11, NUDT12, NUDT13, NUDT14, NUDT15, NUDT16, NUDT16L1, NUDT17, NUDT18, NUDT19, NUDT2, NUDT21, NUDT22, NUDT6, NUDT9, NUF2, NUFIP1, NUMA1, NUMB, NUMBL, NUP133,
NUP155, NUP160, NUP188, NUP210, NUP214, NUP43, NUP58, NUP85, NUP88, NUP93, NUSAP1, NXF1, NXNL2, NYNRIN, OBI1, OCIAD2, ODAD4, ODF2L, ODF4, ODR4, OGDHL, OGFOD1, OGFOD2, OGFOD3, OGFRL1,
OGG1, OGT, OIP5, OLA1, OLFM2, OPA3, OPHN1, OPLAH, OPRL1, OPTN, ORAI1, ORC1, ORC2, ORC4, ORC5, ORMDL1, OSBP, OSBP2, OSBPL3, OSBPL6, OSBPL8, OSBPL9, OSCP1, OSER1, OSGEP,
OSGEPL1, OSGIN2, OTUD1, OTUD3, OTULIN, OTULINL, OVCA2, OVOL2, OXA1L, OXCT1, OXSR1, P3H1, P4HB, PABIR1, PABIR2, PABPC4L, PACC1, PACRG, PACRGL, PACS2, PAF1, PAFAH1B1, PAFAH2, PAH, PAK5,
PALD1, PALS2, PAM, PAMR1, PANK1, PANK4, PAPPA, PAPSS1, PAPSS2, PAQR3, PAQR9, PARD3, PARD3B, PARK7, PARL, PARP14, PARP16, PARP9, PARVG, PASK, PATJ, PAWR, PAXBP1, PAXBP1-AS1, PBRM1,
PBXIP1, PC, PCBD2, PCBP1, PCBP4, PCCB, PCDHA10, PCDHA4, PCDHAC2, PCED1A, PCGF1, PCGF3, PCGF6, PCIF1, PCNX4, PCOTH, PCSK4, PCTP, PCYOX1, PCYOX1L, PDAP1, PDCD10, PDCD11, PDCD2, PDCD2L,
PDCD4, PDCD5, PDCD6IP, PDE12, PDE6D, PDE8A, PDE9A, PDGFD, PDHA1, PDIA3, PDIA4, PDK3, PDLIM3, PDP1, PDPK1, PDSS1, PDSS2, PDXDC1, PDXDC2P-NPIPB14P, PDXK, PDXP, PDZD8, PDZRN3, PECR, PEDS1,
PEDS1-UBE2V1, PELI3, PER2, PET117, PEX1, PEX11G, PEX12, PEX13, PEX19, PEX2, PEX6, PEX7, PFDN1, PFDN2, PFDN4, PFDN5, PFKL, PGAM5, PGAP4, PGAP6, PGBD4, PGD, PGGT1B, PGK1, PGLS,
PGM2, PGM2L1, PGPEP1, PGRMC1, PHACTR4, PHAF1, PHAX, PHB1, PHF11, PHF14, PHF20L1, PHF7, PHKA2, PHLDA1, PHLDB3, PHYHIP, PI4K2A, PI4K2B, PI4KA, PIAS1, PIAS2, PIAS3, PIAS4, PIBF1, PIEZO1,
PIGG, PIGM, PIGN, PIGQ, PIGT, PIGU, PIGV, PIGX, PIH1D2, PIK3C3, PIK3CA, PIK3R1, PIK3R3, PIK3R5, PIKFYVE, PILRB, PIM1, PINK1, PIP4K2B, PIP4K2C, PIP4P1, PIP5KL1, PIR, PITHD1, PITPNB,
PITPNC1, PJVK, PKD2, PKIA, PKIB, PKN1, PKN2, PKP3, PLA2G3, PLA2G6, PLAAT5, PLAG1, PLAU, PLBD2, PLCB2, PLCL2, PLD2, PLD5, PLEKHA1, PLEKHA2, PLEKHA8, PLEKHA8P1, PLEKHB2, PLEKHF2, PLEKHG5,
PLEKHH1, PLEKHM3, PLEKHO1, PLGRKT, PLOD1, PLPBP, PLPP7, PLPPR1, PLPPR2, PLPPR3, PLPPR5, PLS1, PLXDC2, PLXNA3, PLXND1, PM20D2, PMAIP1, PMF1, PMF1-BGLAP, PML, PMM1, PMM2, PMS2, PMS2P1, PMS2P4,
PMS2P5, PMVK, PNKD, PNPLA3, PNPLA4, PNPLA5, PNPO, PNRC2, POC1A, POFUT3, POFUT4, POGLUT1, POLA2, POLD3, POLDIP2, POLE, POLE3, POLE4, POLG, POLG2, POLH, POLK, POLL, POLM, POLR1F,
POLR2A, POLR2F, POLR2J3, POLR2M, POLR3A, POLR3C, POLR3D, POLR3H, POLR3K, POLRMT, POM121C, POMK, POMP, POMT2, POMZP3, PON2, POP1, POP4, POPDC1, PORCN, POU3F1, POU3F2, PPA1, PPARD, PPCS,
PPDPF, PPFIA1, PPIC, PPID, PPIE, PPIF, PPIH, PPIL1, PPIL4, PPIL6, PPM1A, PPM1E, PPM1G, PPM1H, PPME1, PPP1CA, PPP1CC, PPP1R12B, PPP1R13B, PPP1R2, PPP1R21, PPP1R35, PPP1R3C, PPP2R1A, PPP2R1B,
PPP2R3A, PPP2R3C, PPP2R5A, PPP2R5C, PPP3CA, PPP3CA-DT, PPP3CC, PPP4C, PPP4R1, PPP4R2, PPP5C, PPP6C, PPP6R2, PPP6R3, PPT1, PPTC7, PPWD1, PQBP1, PRC1, PRCC, PRDM10-DT, PRDM15, PRDM2, PRDM4, PRDX5,
PREB, PRELID1, PRELID3A, PRELID3B, PREP, PREPL, PRIM2, PRKAA1, PRKAA2, PRKAB1, PRKACB, PRKAG1, PRKAR2B, PRKCB, PRKCG, PRKCQ, PRKD1, PRKDC, PRKRA, PRKRIP1, PRKX, PRKY, PRMT2, PRMT2IP, PRMT3,
PRMT5, PRMT8, PRMT9, PROCR, PROM2, PROSER2, PRPF3, PRPF31, PRPF38A, PRPF4, PRPF8, PRPSAP1, PRPSAP2, PRR11, PRR13, PRR14, PRR34, PRR5-ARHGAP8, PRR7, PRRC2C, PRRG1, PRRG3, PRSS35, PRTFDC1, PRXL2A,
PRXL2C, PSCA, PSD3, PSEN1, PSENEN, PSKH1, PSMA2, PSMA5, PSMA6, PSMA7, PSMB2, PSMB3, PSMB4, PSMB7, PSMC1, PSMC3, PSMC3IP, PSMC4, PSMC5, PSMD1, PSMD13, PSMD2, PSMD3, PSMD4, PSMD6,
PSME1, PSME3IP1, PSME4, PSMG4, PTCD2, PTCD3, PTCH1, PTEN, PTENP1, PTER, PTGER1, PTGES3, PTGR2, PTGR3, PTK2B, PTMA, PTOV1, PTPDC1, PTPN1, PTPN21, PTPN23, PTPN5, PTPN7, PTPRD, PTPRK,
PTRH2, PTTG1IP, PUDP, PURA, PURB, PUS7L, PWP1, PWP2, PXDNL, PXMP2, PXYLP1, PYCARD, PYCR1, PYCR2, PYGL, PYGO2, QNG1, QPCTL, QSOX1, QSOX2, QTGAL, QTRT1, R3HCC1L, R3HDM1, RAB10,
RAB11B, RAB11FIP2, RAB12, RAB15, RAB18, RAB1A, RAB20, RAB21, RAB23, RAB25, RAB27B, RAB28, RAB2A, RAB32, RAB39B, RAB3GAP1, RAB3GAP2, RAB40C, RAB4B, RAB4B-EGLN2, RAB5C, RAB6A, RAB7A, RAB8A, RAB8B,
RABAC1, RABEP1, RABGAP1L, RAC3, RACGAP1, RAD1, RAD17, RAD21-AS1, RAD21L1, RAD50, RAD51, RAD51D, RAD52, RAD54B, RAD54L, RAD9A, RAD9B, RADIL, RAE1, RALB, RALGAPA1, RALGAPA2, RALGDS, RALGPS1, RALY,
RAMAC, RAN, RANBP1, RANBP10, RANBP17, RANBP2, RANBP6, RANBP9, RANGRF, RAP1A, RAP1B, RAP1GAP, RAP2B, RAPGEF6, RAPH1, RARS1, RARS2, RASA2, RASA3, RASAL2, RASGEF1B, RASSF10, RASSF2, RASSF4, RASSF8,
RAVER1, RAVER2, RB1, RB1CC1, RBAK, RBAK-RBAKDN, RBBP7, RBBP8, RBBP9, RBCK1, RBFA, RBFOX2, RBIS, RBL2, RBM10, RBM14, RBM14-RBM4, RBM18, RBM22, RBM23, RBM27, RBM28, RBM3, RBM34, RBM39,
RBM4, RBM43, RBM45, RBM48, RBM4B, RBM7, RBM8A, RBMX2, RBSN, RCAN2, RCBTB1, RCBTB2, RCE1, RCL1, RCN1, RECK, RECQL4, RECQL5, REL, RELA, RELB, RELCH, RELL1, REM2, RER1,
RETREG3, REV1, REXO1, RFC1, RFC2, RFC3, RFC4, RFC5, RFESD, RFFL, RFK, RFNG, RFT1, RFX2, RFXANK, RFXAP, RGMB, RGP1, RGS5, RGS7BP, RHBDD2, RHEB, RHOB, RHOBTB3, RHOC,
RHOG, RHOQ, RHOT2, RHPN2, RIBC1, RIC1, RICTOR, RIDA, RILPL1, RILPL2, RIMKLA, RIMOC1, RIMS1, RIMS4, RIOK3, RIOX1, RITA1, RLF, RLIG1, RMC1, RMDN3, RMND1, RMND5A, RNASET2, RNF103,
RNF11, RNF111, RNF113A, RNF115, RNF121, RNF126, RNF135, RNF141, RNF166, RNF167, RNF169, RNF170, RNF181, RNF185, RNF187, RNF19A, RNF19B, RNF212, RNF214, RNF215, RNF216, RNF216P1, RNF26, RNF31, RNF32,
RNF32-DT, RNF34, RNF4, RNF40, RNF43, RNF6, RNF7, RNFT2, RNGTT, RNLS, RNPC3, RNPEP, RNPS1, RNU12, RNU4ATAC, RNU6ATAC, ROCK1, ROCK2, ROGDI, ROM1, ROMO1, RORA, RORB, RP9, RPA1,
RPA2, RPAIN, RPAP2, RPAP3, RPE, RPF1, RPF2, RPGR, RPIA, RPL10, RPL17, RPL17-C18orf32, RPL26L1, RPL28, RPL30, RPL32P3, RPL36A, RPL36A-HNRNPH2, RPL36AL, RPL39L, RPL7A, RPL7L1, RPN2, RPP25L, RPP38-DT,
RPP40, RPRD1B, RPS12, RPS13, RPS21, RPS27L, RPS28, RPS5, RPS6KA2, RPS6KA5, RPS6KB1, RPUSD1, RPUSD2, RPUSD3, RPUSD4, RRAGA, RRAGC, RRM1, RRN3, RRP1, RRP15, RRP1B, RRP7A, RRP7BP, RRS1,
RSAD1, RSBN1L, RSL24D1, RSPH3, RSPRY1, RSRC1, RSRP1, RSU1, RTCA, RTCB, RTKN2, RTL10, RTL8C, RTN4IP1, RTN4R, RTRAF, RTTN, RUFY2, RUNDC1, RUNDC3A, RUSC1, RUSC1-AS1, RUSC2, RUSF1, RUVBL1,
RWDD1, RWDD2A, RWDD3, RWDD4, RXRA, RXYLT1, S100A13, S100A16, S1PR1, S1PR3, S1PR5, SAAL1, SACK1B, SACK1D, SACK1G, SACK1H, SAFB, SAFB2, SAMD12, SAMD4B, SAMTOR, SANBR, SAP18, SAP30, SAP30BP,
SAP30L, SAPCD2, SAR1B, SARS2, SART1, SASS6, SAXO6, SAYSD1, SBDS, SBK2, SCAF8, SCAMP2, SCAMP3, SCAMP5, SCAND2P, SCAP, SCARB1, SCFD1, SCMH1, SCML1, SCN4B, SCN8A, SCN9A, SCNM1, SCO2,
SCYL1, SDCBP, SDE2, SDF2, SDF4, SDHA, SDHAF1, SDHAF2, SDHAP3, SDHD, SDK2, SDR39U1, SEC11C, SEC14L1, SEC14L2, SEC14L5, SEC16A, SEC22C, SEC23IP, SEC24A, SEC24B, SEC61A1, SEC61B, SECISBP2L, SEH1L,
SEL1L3, SELENOH, SELENOI, SELENOK, SELENOP, SELENOS, SEMA4B, SEMA5A, SEMA6C, SEMA7A, SENP5, SENP7, SEPSECS, SEPTIN10, SEPTIN11, SEPTIN6, SEPTIN7P2, SEPTIN8, SERAC1, SERBP1, SERF2, SERGEF, SERHL2, SERINC1, SERINC4,
SERTAD2, SERTAD3, SETD3, SETD4, SETD6, SETDB2, SETX, SF1, SF3A2, SF3B1, SF3B5, SFMBT1, SFRP2, SFSWAP, SFT2D1, SFT2D2, SFT2D3, SFXN2, SFXN4, SGCB, SGF29, SGO1, SH2B1, SH3BGR, SH3BGRL2,
SH3BP2, SH3GL3, SHARPIN, SHB, SHFL, SHISA4, SHKBP1, SHMT1, SHPK, SHROOM2, SHROOM4, SHTN1, SIGMAR1, SIK2, SIKE1, SIN3B, SIPA1, SIRAL1, SIRAL2, SIRT2, SIRT3, SIRT6, SIRT7, SIVA1, SIX4,
SKA1, SKA2, SKA3, SKAP2, SKI, SKIC3, SLAIN1, SLAIN2, SLBP, SLC10A7, SLC11A2, SLC12A4, SLC12A6, SLC12A8, SLC12A9, SLC13A4, SLC15A2, SLC15A3, SLC15A4, SLC16A10, SLC16A13, SLC16A9, SLC17A5, SLC18A2, SLC18B1,
SLC19A1, SLC19A2, SLC20A1, SLC20A2, SLC22A15, SLC22A17, SLC22A5, SLC24A3, SLC25A12, SLC25A13, SLC25A16, SLC25A17, SLC25A18, SLC25A20, SLC25A23, SLC25A28, SLC25A32, SLC25A33, SLC25A34, SLC25A37, SLC25A4, SLC25A40, SLC25A42, SLC25A44, SLC25A46,
SLC25A51, SLC25A53, SLC25A6, SLC26A11, SLC26A2, SLC27A3, SLC2A10, SLC2A4, SLC2A4RG, SLC2A6, SLC2A8, SLC30A5, SLC30A9, SLC31A1, SLC33A1, SLC35A1, SLC35A4, SLC35B2, SLC35B3, SLC35B4, SLC35D1, SLC35E1, SLC35E2A, SLC35E3, SLC35E4,
SLC35F1, SLC35F2, SLC35F5, SLC35G1, SLC35H1, SLC36A1, SLC38A10, SLC38A12, SLC38A9, SLC39A11, SLC39A6, SLC39A8, SLC39A9, SLC41A1, SLC43A2, SLC49A3, SLC4A11, SLC4A8, SLC51A, SLC52A2, SLC5A3, SLC5A6, SLC66A1, SLC66A3, SLC71A2,
SLC71A3P, SLC75A1, SLC7A2, SLC7A3, SLC7A6, SLC9A7, SLC9A7P1, SLCO4A1, SLF2, SLITRK4, SLMO2-ATP5E, SLX4, SLX9, SMAD3, SMAGP, SMAP1, SMARCB1, SMARCD1, SMARCE1, SMC1A, SMC2, SMC5, SMC6, SMCHD1, SMCR8,
SMG1, SMG6, SMG7-AS1, SMG8, SMG9, SMIM24, SMIM8, SMNDC1, SMO, SMPD2, SMPD4, SMTN, SMURF2, SMYD2, SMYD3, SMYD4, SMYD5, SNAPC2, SNAPIN, SNCAIP, SNF8, SNHG11, SNHG15, SNHG20, SNIP1,
SNORA13, SNORD121B, SNORD12B, SNORD15A, SNORD1C, SNORD45A, SNORD50A, SNORD50B, SNORD54, SNORD55, SNORD68, SNORD75, SNORD76, SNORD93, SNRK, SNRNP200, SNRNP25, SNRNP40, SNRNP48, SNRPA, SNRPA1, SNRPB2, SNRPC, SNRPD3, SNRPF,
SNRPN, SNTB2, SNX13, SNX14, SNX15, SNX16, SNX17, SNX24, SNX29, SNX30, SNX4, SNX5, SNX6, SNX8, SOAT1, SOBP, SOCS1, SOCS5, SOCS6, SOCS7, SOD1, SOD2, SON, SORD, SOS1,
SOS2, SOWAHC, SOWAHD, SOX10, SOX15, SOX2-OT, SOX3, SP2, SP4, SPAG16, SPAG4, SPAG9, SPAST, SPATA13, SPATA17, SPATA2, SPATA24, SPATA32, SPATA33, SPATS2, SPC24, SPCS1, SPCS3, SPDL1, SPG11,
SPG21, SPG7, SPICE1, SPIDR, SPIN2A, SPIN3, SPIN4, SPIRE2, SPMIP3, SPMIP4, SPMIP5, SPNS1, SPRING1, SPRTN, SPRY2, SPRYD3, SPSB3, SPSB4, SPTAN1, SPTLC1, SPTSSA, SPTSSB, SRD5A1, SRD5A3, SRGAP3,
SRM, SRP19, SRPRA, SRRD, SRRM1, SRRM2, SRRM4, SRRT, SRSF1, SRSF11, SRSF12, SRSF5, SRXN1, SRY, SS18L1, SS18L2, SSB, SSBP1, SSH2, SSNA1, SSR1, SSR2, SSR3, SSR4, SSRP1,
ST13, ST20-AS1, ST20-MTHFS, ST3GAL3, ST3GAL5, ST6GAL2, ST6GALNAC3, ST7, ST7L, STAG3L2, STAG3L4, STAM2, STAMBP, STAMBPL1, STAR, STARD7, STAT2, STAT6, STAU1, STAU2, STC2, STIL, STK11IP, STK17A, STK25,
STK32A, STK32C, STK33, STK35, STK38, STK39, STK4, STMN3, STN1, STOM, STOML2, STON1, STON1-GTF2A1L, STPG2, STRADB, STRIP1, STRIP2, STRN3, STRN4, STT3A, STT3B, STX17, STX18, STX1A, STX2,
STX4, STX6, STX8, STYX, SUCLA2, SUCLG1, SUCLG2, SUFU, SUGP1, SUGP2, SUGT1, SUGT1P3, SULT1C2, SUMF1, SUMO3, SUN1, SUN2, SUOX, SUPT16H, SUPT3H, SUPT4H1, SUPT6H, SUPT7L, SUPV3L1, SURF4,
SUSD2, SUV39H2, SUZ12, SUZ12P1, SVIL, SWAP70, SWI5, SWT1, SYAP1, SYCE3, SYCP2L, SYF2, SYK, SYNDIG1, SYNE4, SYNGR2, SYNJ1, SYNJ2BP, SYNJ2BP-COX16, SYNRG, SYPL1, SYS1, SYS1-DBNDD2, SYT13, SYT14,
SYT3, SYT7, SYTL1, SYVN1, SZT2, TAB1, TAB2, TAB3, TACC3, TACO1, TADA3, TAF1, TAF10, TAF13, TAF15, TAF1A, TAF1B, TAF1C, TAF2, TAF3, TAF4, TAF4B, TAF5, TAF5L, TAF6,
TAF7, TAF8, TAF9B, TANGO6, TAOK1, TAOK2, TAPBPL, TARDBP, TARS2, TAS2R7, TATDN1, TATDN2, TATDN3, TBC1D14, TBC1D15, TBC1D2, TBC1D20, TBC1D22A, TBC1D23, TBC1D25, TBC1D31, TBC1D32, TBC1D4, TBC1D7, TBC1D9B,
TBCCD1, TBCEL, TBK1, TBL3, TBX6, TBXA2R, TCEA2, TCEAL3, TCEAL8, TCEAL9, TCF12, TCF7, TCP1, TCP11L1, TCTN3, TDP2, TDRKH, TEAD2, TEAD3, TEAD4, TECPR1, TECPR2, TECR, TELO2, TEN1,
TEN1-CDK3, TENM4, TENT2, TENT4B, TENT5A, TEP1, TEPSIN, TERC, TESK1, TEX10, TEX22, TEX261, TEX30, TEX9, TFAM, TFB1M, TFB2M, TFRC, TGFA, TGFBR1, TGFBRAP1, THADA, THAP10, THAP11, THAP12,
THAP2, THAP3, THAP4, THAP7, THAP8, THBS1, THBS4, THNSL1, THNSL2, THOC1, THOC5, THOC7, THRAP3, THRB, THSD1P1, THYN1, TIAM1, TIGAR, TIGD1, TIGD5, TIGD7, TIMM10B, TIMM13, TIMM17A, TIMM21,
TIMM22, TIMM29, TIMM44, TIMM8B, TIMM9, TIMP2, TIMP4, TINF2, TIPARP, TIPRL, TIRAP, TJAP1, TJP2, TK1, TKT, TLCD2, TLCD3A, TLCD3B, TLCD4-RWDD3, TLCD5, TLE1, TLE4, TLL2, TM2D1, TM2D3,
TM6SF2, TM9SF3, TMA16, TMBIM1, TMBIM6, TMC4, TMC5, TMC7, TMCC1, TMCO1, TMCO6, TMED1, TMED10, TMED3, TMED4, TMED7, TMED7-TICAM2, TMED8, TMED9, TMEM101, TMEM106A, TMEM108, TMEM120A, TMEM120B, TMEM121B,
TMEM127, TMEM129, TMEM131, TMEM134, TMEM138, TMEM143, TMEM144, TMEM145, TMEM164, TMEM165, TMEM167A, TMEM167B, TMEM168, TMEM169, TMEM177, TMEM18, TMEM184B, TMEM184C, TMEM185B, TMEM186, TMEM192, TMEM198B, TMEM201, TMEM203, TMEM205,
TMEM208, TMEM214, TMEM222, TMEM223, TMEM230, TMEM237, TMEM243, TMEM245, TMEM25, TMEM253, TMEM255B, TMEM258, TMEM259, TMEM260, TMEM267, TMEM35A, TMEM35B, TMEM41A, TMEM41B, TMEM43, TMEM44, TMEM50B, TMEM53, TMEM60, TMEM63B,
TMEM63C, TMEM65, TMEM74, TMEM87B, TMEM9, TMEM94, TMEM97, TMF1, TMLHE, TMPPE, TMPRSS12, TMPRSS2, TMSB15A, TMTC3, TMTC4, TMX2, TMX2-CTNND1, TMX3, TMX4, TNFAIP8, TNFRSF10A, TNFRSF10A-DT, TNFRSF11A, TNFRSF6B, TNIP2,
TNKS2, TNNT2, TNPO1, TNRC6B, TNS2, TOGARAM1, TOLLIP, TOM1L1, TOMM20L, TOMM40L, TOMM5, TONSL, TOP1, TOP2B, TOP3A, TOPBP1, TOR1AIP1, TOR1B, TP53BP2, TP53I13, TP53TG1, TPCN1, TPCN2, TPD52, TPI1P2,
TPK1, TPMT, TPRG1L, TPRN, TPST1, TPT1, TPX2, TRABD, TRAF2, TRAF3, TRAF6, TRAF7, TRAIP, TRAK2, TRAM1L1, TRAM2, TRAPPC1, TRAPPC11, TRAPPC13, TRAPPC2L, TRAPPC6A, TRAPPC8, TRDN, TRIM11, TRIM23,
TRIM25, TRIM28, TRIM32, TRIM33, TRIM35, TRIM37, TRIM41, TRIM44, TRIM45, TRIM56, TRIM61, TRIM62, TRIM68, TRIO, TRIOBP, TRIP12, TRIP13, TRMO, TRMT10C, TRMT11, TRMT13, TRMT1L, TRMT2B, TRMT44, TRMT6,
TRMT61A, TRNAU1AP, TROAP, TRPM7, TSACC, TSC2, TSEN15, TSEN34, TSG101, TSGA10, TSKU, TSLIG2, TSLIG3C, TSNARE1, TSPAN13, TSPAN14, TSPAN3, TSPAN31, TSPAN33, TSPAN5, TSPAN6, TSPAN9, TSPYL1, TSPYL2, TSPYL3,
TSR2, TSR3, TST, TTBK2, TTC13, TTC14, TTC19, TTC21A, TTC21B, TTC23L, TTC28-AS1, TTC31, TTC32, TTC33, TTC39A, TTC41P, TTC7A, TTC7B, TTC8, TTK, TTLL1, TTLL4, TTLL5, TTLL7, TTLL9,
TTPAL, TTTY15, TUBA1C, TUBB4A, TUBB4B, TUBD1, TUBGCP2, TUBGCP3, TUBGCP4, TUBGCP5, TUBGCP6, TUFM, TUFT1, TUG1, TULP3, TUT4, TUT7, TWF1, TWSG1, TXLNG, TXLNGY, TXN, TXN2, TXNDC17, TXNIP,
TXNL1, TXNL4A, TXNRD1, TYK2, TYSND1, TYW2, TYW3, TYW5, U2AF1, U2AF1L4, UAP1, UBA2, UBA52, UBA6, UBAC1, UBALD2, UBAP1, UBAP2, UBB, UBE2A, UBE2D4, UBE2E2, UBE2F, UBE2F-SCLY, UBE2G2,
UBE2J1, UBE2L6, UBE2M, UBE2Q2P1, UBE2R2, UBE2S, UBE2T, UBL3, UBL4A, UBL7, UBLCP1, UBN2, UBP1, UBR1, UBR2, UBR3, UBR7, UBXN1, UBXN2B, UBXN6, UBXN7, UBXN8, UCHL3, UCHL5, UCK1,
UCMA, UEVLD, UFD1, UFSP1, UFSP2, UGCG, UGDH, UGGT1, UGGT2, UHRF2, ULBP3, ULK3, ULK4, UMPS, UNC13B, UNC13D, UNC50, UNC5B, UNC5D, UNG, UNKL, UPF1, UPF2, UPF3A, UPF3B,
UPK3B, UQCC1, UQCC2, UQCC6, UQCR10, UQCR11, UQCRC1, UQCRC2, UQCRH, URB1, URB1-DT, URGCP, URGCP-MRPS24, URM1, USE1, USF1, USF2, USHBP1, USP1, USP12, USP13, USP14, USP16, USP19, USP24,
USP31, USP35, USP36, USP4, USP42, USP48, USP49, UST, UTP14A, UTP20, UTP23, UTP25, UTP3, UVSSA, VAC14, VAMP4, VANGL2, VAPB, VAT1L, VBP1, VCF2, VCL, VCPIP1, VCPKMT, VDAC3,
VEGFC, VGLL3, VIPAS39, VIRMA, VKORC1L1, VMA12, VMP1, VPS13B, VPS13C, VPS18, VPS25, VPS26A, VPS26B, VPS26C, VPS29, VPS33A, VPS33B, VPS37A, VPS37C, VPS37D, VPS41, VPS45, VPS4A, VPS53, VPS8,
VRK3, VTA1, VTI1A, VTI1B, VWA5B1, WAPL, WARS2, WASF1, WASF2, WASH2P, WASHC5, WBP1, WBP11, WBP1L, WBP2, WDFY3, WDR1, WDR19, WDR20, WDR27, WDR33, WDR35, WDR37, WDR45, WDR45B,
WDR47, WDR55, WDR5B, WDR62, WDR7, WDR75, WDR83, WDR83OS, WDR86, WDR87, WDR90, WDR91, WDSUB1, WDTC1, WFDC3, WFS1, WIPF1, WIPF2, WIPI2, WRAP73, WRN, WRNIP1, WSCD2, WTIP, WWC1,
WWC2, WWC2-AS2, WWOX, WWTR1-AS1, XKR6, XKR7, XKR8, XKR9, XPA, XPC, XPO4, XPO5, XPO6, XPO7, XRCC4, XRCC5, XRN1, XRN2, XTBD1, XXYLT1, YAE1, YBEY, YBX2, YEATS4, YIPF1,
YIPF2, YIPF3, YIPF5, YIPF6, YJU2, YJU2B, YLPM1, YPEL1, YPEL3, YRDC, YTHDC2, YTHDF1, YWHAB, YWHAG, YY1, ZBED10P, ZBED3, ZBED4, ZBED5, ZBTB11, ZBTB17, ZBTB20, ZBTB21, ZBTB26, ZBTB35,
ZBTB4, ZBTB43, ZBTB48, ZBTB49, ZBTB8B, ZC2HC1A, ZC2HC1C, ZC3H10, ZC3H13, ZC3H15, ZC3H18, ZC3H3, ZC3H6, ZC3H7A, ZC3H8, ZC3HAV1L, ZC3HC1, ZCCHC10, ZCCHC17, ZCCHC18, ZCCHC2, ZCCHC4, ZCCHC7, ZCCHC8, ZCRB1,
ZDHHC13, ZDHHC15, ZDHHC16, ZDHHC17, ZDHHC18, ZDHHC2, ZDHHC21, ZDHHC22, ZDHHC23, ZDHHC3, ZDHHC4, ZDHHC5, ZDHHC6, ZDHHC7, ZER1, ZFAND2A, ZFAND2B, ZFAND4, ZFAND6, ZFAT, ZFHX3, ZFP1, ZFP14, ZFP2, ZFP28,
ZFP30, ZFP41, ZFP42, ZFP62, ZFP64, ZFP69, ZFP69B, ZFP82, ZFP90, ZFP91, ZFP91-CNTF, ZFPL1, ZFYVE27, ZHX2, ZKSCAN1, ZKSCAN3, ZKSCAN7, ZKSCAN8, ZMAT2, ZMAT3, ZMAT4, ZMAT5, ZMIZ2, ZMYM2, ZMYM4,
ZMYM6, ZMYND12, ZMYND19, ZNF10, ZNF100, ZNF106, ZNF12, ZNF133, ZNF134, ZNF135, ZNF14, ZNF140, ZNF154, ZNF16, ZNF160, ZNF165, ZNF174, ZNF18, ZNF180, ZNF184, ZNF197, ZNF2, ZNF20, ZNF200, ZNF212,
ZNF213, ZNF219, ZNF22-AS1, ZNF222, ZNF223, ZNF226, ZNF227, ZNF23, ZNF234, ZNF235, ZNF24, ZNF250, ZNF252P, ZNF252P-AS1, ZNF256, ZNF260, ZNF263, ZNF264, ZNF266, ZNF267, ZNF271P, ZNF274, ZNF275, ZNF286A, ZNF30,
ZNF300, ZNF302, ZNF32, ZNF321P, ZNF322, ZNF326, ZNF331, ZNF333, ZNF334, ZNF33B, ZNF343, ZNF346, ZNF358, ZNF362, ZNF385D, ZNF395, ZNF397, ZNF408, ZNF41, ZNF416, ZNF418, ZNF426, ZNF428, ZNF429, ZNF43,
ZNF433, ZNF436-AS1, ZNF438, ZNF44, ZNF442, ZNF449, ZNF45, ZNF467, ZNF470, ZNF471, ZNF473, ZNF484, ZNF485, ZNF486, ZNF487, ZNF488, ZNF490, ZNF493, ZNF496, ZNF497, ZNF501, ZNF506, ZNF507, ZNF510, ZNF511,
ZNF519, ZNF527, ZNF542P, ZNF543, ZNF546, ZNF548, ZNF551, ZNF552, ZNF554, ZNF555, ZNF557, ZNF559-ZNF177, ZNF562, ZNF564, ZNF566, ZNF568, ZNF57, ZNF573, ZNF587, ZNF592, ZNF593, ZNF594, ZNF597, ZNF598, ZNF610,
ZNF613, ZNF614, ZNF615, ZNF619, ZNF620, ZNF621, ZNF622, ZNF626, ZNF627, ZNF629, ZNF630, ZNF660, ZNF664, ZNF664-RFLNA, ZNF670, ZNF670-ZNF695, ZNF672, ZNF674, ZNF678, ZNF682, ZNF684, ZNF687, ZNF689, ZNF69, ZNF7,
ZNF70, ZNF707, ZNF709, ZNF71, ZNF724, ZNF737, ZNF74, ZNF746, ZNF749, ZNF750, ZNF75A, ZNF761, ZNF764, ZNF765, ZNF768, ZNF77, ZNF776, ZNF780A, ZNF780B, ZNF783, ZNF784, ZNF785, ZNF786, ZNF788P, ZNF791,
ZNF792, ZNF793, ZNF805, ZNF808, ZNF815P, ZNF816, ZNF816-ZNF321P, ZNF823, ZNF829, ZNF83, ZNF830, ZNF836, ZNF839, ZNF844, ZNF845, ZNF846, ZNF862, ZNF875, ZNF876P, ZNF878, ZNF879, ZNHIT3, ZNHIT6, ZNRD2, ZNRF1,
ZNRF3, ZPR1, ZRANB3, ZRSR2, ZSCAN1, ZSCAN12, ZSCAN21, ZSCAN22, ZSCAN25, ZSCAN26, ZSCAN30, ZSCAN32, ZSCAN9, ZSWIM7, ZW10, ZWINT, ZXDC
